Organism: Drosophila melanogaster
Source: Alliance of Genome Resources curated wild-type expression

Genes expressed here (12):
- Awh (Arrowhead): (embryonic stage 13, RNA in situ) PMID:23383144
- Debcl (Death executioner Bcl-2): (embryonic stage 14, northern) PMID:10684252; (embryonic stage 15, northern) PMID:10684252; 1 more
- Dll (Distal-less): (embryonic stage 11, in situ reporter) PMID:8824191
- E(spl)m3-HLH (Enhancer of split m3, helix-loop-helix): (embryonic stage 15, RNA in situ) PMID:10370119; (embryonic stage 13, RNA in situ) PMID:10370119; 2 more
- E(spl)m5-HLH (Enhancer of split m5, helix-loop-helix): (embryonic stage 14, RNA in situ) PMID:10370119; (embryonic stage 12, RNA in situ) PMID:10370119; 2 more
- E(spl)m7-HLH (Enhancer of split m7, helix-loop-helix): (embryonic stage 13, RNA in situ) PMID:10370119; (embryonic stage 12, RNA in situ) PMID:10370119; 2 more
- E(spl)m8-HLH (Enhancer of split m8, helix-loop-helix): (embryonic stage 14, RNA in situ) PMID:10370119; (embryonic stage 13, RNA in situ) PMID:10370119; 2 more
- E(spl)mbeta-HLH (Enhancer of split mbeta, helix-loop-helix): (embryonic stage 15, RNA in situ) PMID:10370119; (embryonic stage 13, RNA in situ) PMID:10370119; 2 more
- E(spl)mdelta-HLH (Enhancer of split mdelta, helix-loop-helix): (embryonic stage 14, RNA in situ) PMID:10370119; (embryonic stage 13, RNA in situ) PMID:10370119; 2 more
- E(spl)mgamma-HLH (Enhancer of split mgamma, helix-loop-helix): (embryonic stage 13, RNA in situ) PMID:10370119; (embryonic stage 12, RNA in situ) PMID:10370119; 2 more
- en (engrailed): (embryonic stage 11, in situ reporter) PMID:12835378; (embryonic stage 9, in situ reporter) PMID:12835378; 1 more
- lbe (ladybird early): (dorsal closure stage, in situ reporter) PMID:20485487; (embryonic stage 16, in situ reporter) PMID:20485487; 6 more

Further genes annotated to more specific terms (181):
18w Agps al alpha-Catr amos aop aos AOX3 ap apt ase Atg13 ato B-H1 bab1 BicD Bili bru3 bsk btd CG10064 CG11409 CG11883 CG12869 CG12911
CG13043 CG13318 CG13643 CG14253 CG14868 CG14968 CG15544 CG17572 CG18135 CG18675 CG31036 CG32137 CG3257 CG33111 CG3618 CG3961 CG4133 CG42663 CG42749 CG45263 CG6569 CG6847 CG7300 CG7381 CG8726
CG9135 CG9395 ChT cnc Con Cp110 cpo Cpr65Ec Crk ct Cyp6a13 dac DCX-EMAP Dfd disco Dnaaf6 dnd dpn dpp Dr Dredd Egfr ems EndoB Ets65A
ey eyg Fatp2 fd96Ca Fer3 Flo1 for foxo FucT6 gcm2 Gdi Glut1 Gmap gsb GstD8 hebe heca HGTX hh hkb Hs3st-A hth IFT46 in ind
jing Kal1 kat-60L1 kn kraken KrT95D ktub Kua l(2)00297 l(2)10481 lab Lim1 Lk lush maf-S mars Mip nerfin-1 NetB nSyb nudC nw oaf Obp19c Obp28a
Obp56b Obp56c Obp56d Obp56e Obp56g Obp56h Obp57c Obp99a oc onecut Optix ovo pb Picot Poxn prd pros qsm qtc Rab3 rau Rfx rn Rop rpr
rst Rx salm Scr sens Sgsh shg slp1 slp2 so Sp1 SP1029 spas ss sv Taldo TfAP-2 tgo tld tll toe toy trh TwdlE twz
VhaAC45RP vnd vri vvl wg Yp1

Structure: embryonic head segment
Any head segment of the embryo.
Identifier: FBbt:00000157
Parent terms: is a head segment; is a embryonic segment; part of embryonic head
Child terms with annotated genes: embryonic procephalic segment (137); embryonic gnathal segment (103)
